Organism: Homo sapiens
Source: ChEA3 tissue library, osteoblast
Content: genes co-expressed with the factor in samples of this tissue

Co-expressed genes (300):
ZBTB6, ZNF322, ZNF260, CUL5, FBXO30, KLHL9, ICE1, USP47, TNKS2, PLEKHA8, PRKACB, ZNF134, ZNF518B, ZNF112, DICER1, MFAP3, SMARCAD1, UFL1, COG3, LTN1, ZBTB33, PPP1R15B, MTDH, PARG, SIKE1,
SETD2, LYSMD3, IREB2, RBAK, SLC30A5, NUFIP2, CCDC186, TMTC3, ZSCAN21, RSPRY1, RAB3GAP2, ZBTB11, CCNT2, PUM2, RAB2A, SPRED1, USP38, ATAD1, ZNF613, PTAR1, ZNF81, FBXW11, UTP14C, PHF20L1, MIER3,
MAPK6, COL5A2, AFF4, HMG20A, MICU3, KLHL28, ZBTB5, KMT5B, BTBD7, ZNF507, RIMOC1, SEC24B, ZNF146, NSD1, ANKRD50, GPBP1L1, KDM5B, ITCH, ZKSCAN2, RC3H2, C5orf24, UBR1, DNAJB14, HIPK1, TOMM70,
DPY19L3, CASD1, ZNF569, DHX29, ZNF770, TASOR2, SHOC2, UBFD1, LEMD3, ZNF518A, AL022067.1, KBTBD7, MTMR9, PDXDC1, TM9SF2, TRAM1L1, KLHDC10, PUM1, UBE3A, TRAPPC11, NIPBL, ZBTB34, MSANTD4, EXOC8, ABHD17B,
ARFGAP3, MACO1, ZNF644, ZNF879, ARHGAP42, SCAF11, AZIN1, CTNND1, OSBP, ZMYND11, COG5, NMD3, GNA13, TRAF6, MED23, ZNF12, SACS, ARCN1, SEPTIN2, ARMCX5, TET2, SEC31A, MAN1A2, STAM2, TRIP11,
CAMSAP2, LARP1B, MORC3, FHIP2A, ZMPSTE24, ZNF304, MAGT1, DCAF10, KIF1B, CDC42SE2, EDEM3, RNF19A, ZMYM4, EFCAB10, EXOC5, ZNF14, GPATCH2L, TMEM181, SMC5, BCLAF1, RNF217, LCA5, SEC23A, YTHDF3, EXOC2,
ASB7, RDX, SCYL2, ATF6, MTMR2, ZNF561, PRR14L, DPP8, YME1L1, GTF2A1, TMED7, RSF1, CMTR2, CCDC126, TDG, SKIC3, WNK3, CGGBP1, UBR3, RIT1, THOC2, RANBP2, TM9SF3, EXD2, ZNF565,
RBM12B, CHM, MED13, KLHL20, ZNF155, ZNF140, COPB1, ZBTB10, CDC73, FERMT2, TRIM13, PRKAB2, IMPACT, ATAD2B, FEM1B, DDI2, VCAN, CLTC, ELMOD2, SERPINH1, MAP10, SPTLC1, CHD9, ZNF623, WWP1,
SECISBP2L, LMBR1, GSK3B, ZNF420, ZNF594, SLC10A7, ANKRD13C, ZNF30, ZNF597, ASCC3, DAAM1, SPECC1L, ATXN1, RBM41, ZNF41, LPP, SSR1, TES, RNF216, SLC30A6, MBLAC2, VPS54, ATXN7L3B, NCKAP1, SLMAP,
AP1G1, GAPVD1, SDAD1, NBN, PDS5A, ARMC8, SMC6, ANO6, FNDC3B, LATS1, ZFP37, QKI, RPS6KC1, MON2, TAOK1, ANKRD17, TMCC1, BBX, PPP2R5A, AADAT, MCU, CCNT1, TIA1, PGM3, LINS1,
NREP, PJA2, MARCHF7, AKAP11, TMF1, RNF180, ZXDB, MRPS31P5, ARID4B, OPA1, ZNF398, ZNF551, ATF2, ABHD13, NOL8, CUL1, ZMYM5, EFR3A, LYSMD1, HECTD2, SENP6, TMX3, PCF11, ME1, ZFP30,
GNAQ, SRPK2, ZNF25, USO1, SEC24D, GZF1, NEMF, TRMT13, MAPK1, DIS3, TMEM263, ZBED4, PDIK1L, ZZZ3, DNAJC3, RIC1, PPP2R5E, ATR, SELENOI, PIGM, RANBP6, ZNF614, RAB6A, WASHC4, BCAT1

Transcription factor: ZNF24 (zinc finger protein 24)
